decreased interleukin-12b secretion
Mus musculus (genes given as human orthologs), Harmonizome dataset MPO Gene-Phenotype Associations

reduction in the production or release of the p40 cytokine subunit that is a component of both interleukin-12 and interleukin-23 (Mammalian Phenotype Ontology, MP_0008670)

Link: http://www.informatics.jax.org/searches/Phat.cgi?id=MP:0008670
Set type: phenotype
Association: gene-phenotype associations from phenotyping studies of knockout mice
Measurement: association by various assays depending on phenotype

Genes (18):
- CARD9 (caspase recruitment domain family member 9)
- CCL13 (C-C motif chemokine ligand 13)
- CLEC6A (C-type lectin domain containing 6A)
- FCER1G (Fc epsilon receptor Ig)
- IFNGR1 (interferon gamma receptor 1)
- IKBKG (inhibitor of nuclear factor kappa B kinase regulatory subunit gamma)
- IRAK4 (interleukin 1 receptor associated kinase 4)
- LGMN (legumain)
- MAVS (mitochondrial antiviral signaling protein)
- MYD88 (MYD88 innate immune signal transduction adaptor)
- TICAM1 (TIR domain containing adaptor molecule 1)
- TIRAP (TIR domain containing adaptor protein)
- TLR2 (toll like receptor 2)
- TLR5 (toll like receptor 5)
- TLR7 (toll like receptor 7)
- TLR9 (toll like receptor 9)
- TNIP1 (TNFAIP3 interacting protein 1)
- UNC93B1 (unc-93B1 regulator of TLR signaling)
